Organism: Danio rerio
Source: Gene Ontology annotations
Aspect: molecular function
Evidence codes: IEA electronic annotation; ISS sequence or structural similarity

Genes annotated directly (3):
- kyat1 (kynurenine aminotransferase 1): enables, IEA
- kyat3.1 (kynurenine aminotransferase 3, tandem duplicate 1): enables, IEA
- kyat3.2 (kynurenine aminotransferase 3, tandem duplicate 2): enables, IEA; ISS

GO term: cysteine-S-conjugate beta-lyase activity
Catalysis of the reaction: S-substituted L-cysteine + H2O = a thiol + NH4+ + pyruvate.
Identifier: GO:0047804
Synonyms: cysteine-S-conjugate b-lyase activity
Parent terms: is a carbon-sulfur lyase activity
